GO term: spermatogenesis
Species: Gallus gallus
Database: Gene Ontology annotations
Description: The developmental process by which male germ line stem cells self renew or give rise to successive cell types resulting in the development of a spermatozoa.
Identifier: GO:0007283
Synonyms: generation of spermatozoa
Parent terms: is a developmental process involved in reproduction; is a male gamete generation
Child terms with annotated genes: spermatogonial cell division (1); male germ-line stem cell asymmetric division (1); spermatocyte division (1); spermatid differentiation (76)
Aspect: biological process
Evidence codes: IBA biological aspect of ancestor; IEA electronic annotation; ISS sequence or structural similarity

Genes annotated directly (8):
- PUM1 (pumilio RNA binding family member 1): involved in, ISS
- METTL14 (methyltransferase like 14): involved in, ISS
- CFAP65 (cilia and flagella associated protein 65): involved in, IEA; ISS
- BCL6 (BCL6 transcription repressor): involved in, ISS PMID:11092811
- TRIP13 (thyroid hormone receptor interactor 13): involved in, IEA; ISS
- TDRD7 (tudor domain containing 7): involved in, IBA; IEA; ISS
- PAFAH1B2 (platelet activating factor acetylhydrolase 1b catalytic subunit 2): involved in, IBA; ISS
- PIWIL1 (piwi like RNA-mediated gene silencing 1): involved in, ISS; IBA; IEA

Genes annotated directly: involved in, IBA; IEA (4):
- FKBP6 (FK506 binding protein 6)
- TDRD1 (tudor domain containing 1)
- STRA8 (stimulated by retinoic acid 8)
- HSPB11 (heat shock protein family B (small) member 11)

Genes annotated directly: involved in, IEA; IBA (4):
- SPATA6 (spermatogenesis associated 6)
- SPATA16 (spermatogenesis associated 16)
- M1AP (meiosis 1 associated protein)
- TDRP (testis development related protein)

Genes annotated directly: involved in, IBA (15):
- A0A8V0ZSY5
- AR (androgen receptor)
- CCDC28A (coiled-coil domain containing 28A)
- IFTAP (intraflagellar transport associated protein)
- LOC121107539 (tudor and KH domain containing)
- LOC422895 (uncharacterized LOC422895)
- LRGUK (leucine rich repeats and guanylate kinase domain containing)
- MAEL (maelstrom spermatogenic transposon silencer)
- MEI4 (meiotic double-stranded break formation protein 4)
- MFSD14A (major facilitator superfamily domain containing 14A)
- NAIF1 (nuclear apoptosis inducing factor 1)
- NICOL1 (NELL2 interacting cell ontogeny regulator 1)
- SASS6 (SAS-6 centriolar assembly protein)
- SPMIP7 (sperm microtubule inner protein 7)
- TDRKH (tudor and KH domain containing)

Genes annotated directly: involved in, IEA (59):
- ADGB (androglobin)
- ALKBH5 (alkB, alkylation repair homolog 5 (E. coli))
- ASZ1 (ankyrin repeat, SAM and basic leucine zipper domain containing 1)
- CCDC34 (coiled-coil domain containing 34)
- CDYL (chromodomain Y-like)
- CFAP54 (cilia and flagella associated protein 54)
- CLOCK (clock circadian regulator)
- CRTAP (cartilage associated protein)
- CUL4A (cullin 4A)
- DHX36 (DEAH-box helicase 36)
- DMC1 (DNA meiotic recombinase 1)
- DRC7 (dynein regulatory complex subunit 7)
- DZIP1 (DAZ interacting zinc finger protein 1)
- FBXO47 (F-box protein 47)
- HERC4 (HECT and RLD domain containing E3 ubiquitin protein ligase 4)
- HERPUD2 (HERPUD family member 2)
- HORMAD1 (HORMA domain containing 1)
- HSF2BP (heat shock transcription factor 2 binding protein)
- HSF5 (heat shock transcription factor 5)
- HSPA2 (heat shock protein family A (Hsp70) member 2)
- IFT20 (intraflagellar transport 20)
- IFT27 (intraflagellar transport 27)
- IFT81 (intraflagellar transport 81)
- JAG2 (jagged canonical Notch ligand 2)
- KATNAL1 (katanin catalytic subunit A1 like 1)
- KDM2B (lysine demethylase 2B)
- KIT (KIT proto-oncogene, receptor tyrosine kinase)
- LGR4 (leucine rich repeat containing G protein-coupled receptor 4)
- LRRC46 (leucine rich repeat containing 46)
- LRRC8A (leucine rich repeat containing 8 VRAC subunit A)
- MAATS1 (MYCBP associated and testis expressed 1)
- MEA1 (male-enhanced antigen 1)
- MEIOC (meiosis specific with coiled-coil domain)
- MNS1 (meiosis specific nuclear structural 1)
- MOV10L1 (Mov10 RISC complex RNA helicase like 1)
- MYCBP (MYC binding protein)
- MYCBPAP (MYCBP associated protein)
- NPR2 (natriuretic peptide receptor 2)
- P15340
- PLN (phospholamban)
- PNLDC1 (PARN like, ribonuclease domain containing 1)
- RACGAP1 (Rac GTPase activating protein 1)
- RBM46 (RNA binding motif protein 46)
- RBX1 (ring-box 1)
- REC114 (REC114 meiotic recombination protein)
- RSBN1 (round spermatid basic protein 1 like)
- SLC19A2 (solute carrier family 19 member 2)
- SNRPA1 (small nuclear ribonucleoprotein A')
- SPAG17 (sperm associated antigen 17)
- SYCE3 (synaptonemal complex central element protein 3)
- TCFL5 (transcription factor like 5)
- TDRD9 (tudor domain containing 9)
- TESMIN (testis expressed metallothionein like protein)
- TMEM203 (transmembrane protein 203)
- TSSK3 (testis specific serine kinase 3)
- XRN2 (5'-3' exoribonuclease 2)
- YY2 (YY2 transcription factor)
- ZC3H14 (zinc finger CCCH-type containing 14)
- ZDHHC5 (zinc finger DHHC-type containing 5)

Further genes annotated to more specific terms (61):
A0A3Q2UBU5, A0A8V0X2W5, A0A8V0XLS7, A0A8V1ADX9, ABHD2, ACRBP, ADGRG2, AGFG1, ARMC2, C1HXORF59, CCDC146, CCDC42, CEP131, CEP57, CFAP20, CFAP206, CFAP43, CFAP44, CFAP58, CFAP61, CFAP97D1, CFTR, CHD5, DNAH1, DNAH12,
DNAH3, DNALI1, FXR1, IQCG, LOC121106513, LOC425470, MEIG1, NME5, PDCL2, PLD6, PYGO1, RFX2, RHBDD1, RNF8, RSPH1, SEC23IP, SLC26A3, SLC9A8, SOX30, SPACA1, SPEF2, SYCP3, TDRD5, TPGS1, TSSK6,
TSSK6L, TTC12, TTLL1, TTLL5, VPS13B, VPS54, YTHDC2, YTHDF2, ZMYND12, ZPBP1, ZPBP2
